Organism: Homo sapiens
Source: Harmonizome dataset GO Molecular Function Annotations 2015
Set type: molecular function

Genes (126):
- ARHGEF10 (Rho guanine nucleotide exchange factor 10)
- RAB3GAP2 (RAB3 GTPase activating non-catalytic protein subunit 2)
- SOS2 (SOS Ras/Rho guanine nucleotide exchange factor 2)
- ARHGEF37 (Rho guanine nucleotide exchange factor 37)
- DENND2C (DENN domain containing 2C)
- RCBTB2 (RCC1 and BTB domain containing protein 2)
- MCF2L2 (MCF.2 cell line derived transforming sequence-like 2)
- PLEKHG1 (pleckstrin homology and RhoGEF domain containing G1)
- PLEKHG5 (pleckstrin homology and RhoGEF domain containing G5)
- RAPGEF4 (Rap guanine nucleotide exchange factor 4)
- RANBP10 (RAN binding protein 10)
- SPATA13 (spermatogenesis associated 13)
- ARHGEF19 (Rho guanine nucleotide exchange factor 19)
- DENND5A (DENN domain containing 5A)
- DENND4C (DENN domain containing 4C)
- DENND1C (DENN domain containing 1C)
- RASGRP3 (RAS guanyl releasing protein 3)
- PLEKHG6 (pleckstrin homology and RhoGEF domain containing G6)
- SERGEF (secretion regulating guanine nucleotide exchange factor)
- RAB3IL1 (RAB3A interacting protein like 1)
- DENND6B (DENN domain containing 6B)
- DOCK11 (dedicator of cytokinesis 11)
- SBF1 (SET binding factor 1)
- ARHGEF9 (Cdc42 guanine nucleotide exchange factor 9)
- PREX2 (phosphatidylinositol-3,4,5-trisphosphate dependent Rac exchange factor 2)
- ARHGEF25 (Rho guanine nucleotide exchange factor 25)
- RAB3GAP1 (RAB3 GTPase activating protein catalytic subunit 1)
- PREX1 (phosphatidylinositol-3,4,5-trisphosphate dependent Rac exchange factor 1)
- ARHGEF11 (Rho guanine nucleotide exchange factor 11)
- DENND4B (DENN domain containing 4B)
- RAPGEF2 (Rap guanine nucleotide exchange factor 2)
- RAPGEF1 (Rap guanine nucleotide exchange factor 1)
- DENND6A (DENN domain containing 6A)
- ITSN1 (intersectin 1)
- FGD2 (FYVE, RhoGEF and PH domain containing 2)
- OBSCN (obscurin, cytoskeletal calmodulin and titin-interacting RhoGEF)
- ITSN2 (intersectin 2)
- ARHGEF18 (Rho/Rac guanine nucleotide exchange factor 18)
- ARHGEF5 (Rho guanine nucleotide exchange factor 5)
- RCC1 (regulator of chromosome condensation 1)
- FGD3 (FYVE, RhoGEF and PH domain containing 3)
- MCF2 (MCF.2 cell line derived transforming sequence)
- PLEKHG2 (pleckstrin homology and RhoGEF domain containing G2)
- ARHGEF7 (Rho guanine nucleotide exchange factor 7)
- FARP1 (FERM, ARH/RhoGEF and pleckstrin domain protein 1)
- DENND1A (DENN domain containing 1A)
- ARHGEF40 (Rho guanine nucleotide exchange factor 40)
- RASGEF1A (RasGEF domain family member 1A)
- SBF2 (SET binding factor 2)
- ARHGEF2 (Rho/Rac guanine nucleotide exchange factor 2)
- RANGRF (RAN guanine nucleotide release factor)
- ARHGEF3 (Rho guanine nucleotide exchange factor 3)
- RABGEF1 (RAB guanine nucleotide exchange factor 1)
- EPS8L2 (EPS8 signaling adaptor L2)
- MCF2L (MCF.2 cell line derived transforming sequence like)
- ARHGEF39 (Rho guanine nucleotide exchange factor 39)
- ARHGEF16 (Rho guanine nucleotide exchange factor 16)
- RAB3IP (RAB3A interacting protein)
- VAV3 (vav guanine nucleotide exchange factor 3)
- VAV2 (vav guanine nucleotide exchange factor 2)
- ECT2 (epithelial cell transforming 2)
- PLEKHG7 (pleckstrin homology and RhoGEF domain containing G7)
- MADD (MAP kinase activating death domain)
- RGL3 (ral guanine nucleotide dissociation stimulator like 3)
- DENND3 (DENN domain containing 3)
- ADRB1 (adrenoceptor beta 1)
- RGL1 (ral guanine nucleotide dissociation stimulator like 1)
- DENND2A (DENN domain containing 2A)
- RAPGEF5 (Rap guanine nucleotide exchange factor 5)
- DENND2D (DENN domain containing 2D)
- AKAP13 (A-kinase anchoring protein 13)
- TIAM2 (TIAM Rac1 associated GEF 2)
- DOCK10 (dedicator of cytokinesis 10)
- FGD1 (FYVE, RhoGEF and PH domain containing 1)
- ARHGEF28 (Rho guanine nucleotide exchange factor 28)
- DNMBP (dynamin binding protein)
- EPS8L1 (EPS8 signaling adaptor L1)
- RGP1 (RGP1 partner of RAB6A GEF complex)
- SOS1 (SOS Ras/Rac guanine nucleotide exchange factor 1)
- ECT2L (epithelial cell transforming 2 like)
- DENND4A (DENN domain containing 4A)
- FGD4 (FYVE, RhoGEF and PH domain containing 4)
- ARHGEF1 (Rho guanine nucleotide exchange factor 1)
- ALS2 (alsin Rho guanine nucleotide exchange factor ALS2)
- PLEKHG4 (pleckstrin homology and RhoGEF domain containing G4)
- RAP1A (RAP1A, member of RAS oncogene family)
- TRAPPC1 (trafficking protein particle complex subunit 1)
- RALGPS1 (Ral GEF with PH domain and SH3 binding motif 1)
- ARHGEF12 (Rho guanine nucleotide exchange factor 12)
- ARHGEF38 (Rho guanine nucleotide exchange factor 38)
- RIC1 (RIC1 partner of RAB6A GEF complex)
- ARHGEF26 (Rho guanine nucleotide exchange factor 26)
- NET1 (neuroepithelial cell transforming 1)
- DOCK2 (dedicator of cytokinesis 2)
- RASGEF1B (RasGEF domain family member 1B)
- PLEKHG3 (pleckstrin homology and RhoGEF domain containing G3)
- RGL2 (ral guanine nucleotide dissociation stimulator like 2)
- RASGRF2 (Ras protein specific guanine nucleotide releasing factor 2)
- ARHGEF6 (Rac/Cdc42 guanine nucleotide exchange factor 6)
- RASGRP4 (RAS guanyl releasing protein 4)
- ARHGEF10L (Rho guanine nucleotide exchange factor 10 like)
- VAV1 (vav guanine nucleotide exchange factor 1)
- DENND2B (DENN domain containing 2B)
- ARHGEF33 (Rho guanine nucleotide exchange factor 33)
- DOCK9 (dedicator of cytokinesis 9)
- RIN2 (Ras and Rab interactor 2)
- DENND1B (DENN domain containing 1B)
- TRAPPC4 (trafficking protein particle complex subunit 4)
- PLEKHG4B (pleckstrin homology and RhoGEF domain containing G4B)
- TRIO (trio Rho guanine nucleotide exchange factor)
- FARP2 (FERM, ARH/RhoGEF and pleckstrin domain protein 2)
- ABR (ABR activator of RhoGEF and GTPase)
- RAPGEF3 (Rap guanine nucleotide exchange factor 3)
- ALS2CL (ALS2 C-terminal like)
- TIAM1 (TIAM Rac1 associated GEF 1)
- ARHGEF17 (Rho guanine nucleotide exchange factor 17)
- KNDC1 (kinase non-catalytic C-lobe domain containing 1)
- KALRN (kalirin RhoGEF kinase)
- NGEF (neuronal guanine nucleotide exchange factor)
- FGD5 (FYVE, RhoGEF and PH domain containing 5)
- RASGRF1 (Ras protein specific guanine nucleotide releasing factor 1)
- DENND5B (DENN domain containing 5B)
- ARHGEF15 (Rho guanine nucleotide exchange factor 15)
- RIN3 (Ras and Rab interactor 3)
- BCR (BCR activator of RhoGEF and GTPase)
- FGD6 (FYVE, RhoGEF and PH domain containing 6)

Set: ras guanyl-nucleotide exchange factor activity
Stimulates the exchange of guanyl nucleotides associated with a GTPase of the Ras superfamily. Under normal cellular physiological conditions, the concentration of GTP is higher than that of GDP, favoring the replacement of GDP by GTP in association with the GTPase. (Gene Ontology, GO_0005088)
Link: http://amigo.geneontology.org/amigo/term/GO:0005088
